Gene set: NADP
Species: Homo sapiens
Database: Harmonizome dataset HMDB Metabolites of Enzymes
Link: http://www.hmdb.ca/metabolites/HMDB00217
Set type: metabolite
Association: protein-metabolite associations by manual literature curation
Measurement: association by literature curation

Genes (201):
AASDH, AASDHPPT, AASS, ADH1A, ADH1B, ADH1C, ADH5, ADH6, ADH7, AFMID, AKR1A1, AKR1B1, AKR1B10, AKR1C1, AKR1C2, AKR1C3, AKR1C4, AKR1D1, AKR1E2, AKR7A2, ALDH18A1, ALDH1A3, ALDH1B1, ALDH1L1, ALDH1L2,
ALDH2, ALDH3A1, ALDH3A2, ALDH3B1, ALDH3B2, ALDH4A1, ALDH6A1, ALDH7A1, ALDH8A1, ALDH9A1, ART1, ART3, ART4, ART5, ASPDH, BLVRA, BLVRB, BST1, CAT, CBR1, CBR3, CD38, COQ7, CRYZ, CYP17A1,
CYP19A1, CYP1A1, CYP1A2, CYP1B1, CYP21A2, CYP24A1, CYP27A1, CYP27B1, CYP2A13, CYP2A6, CYP2A7, CYP2B6, CYP2C18, CYP2C19, CYP2C8, CYP2C9, CYP2D6, CYP2E1, CYP2F1, CYP2J2, CYP2R1, CYP2S1, CYP39A1, CYP3A4, CYP3A43,
CYP3A5, CYP3A7, CYP46A1, CYP4A11, CYP4A22, CYP4B1, CYP4F11, CYP4F2, CYP4F22, CYP4F3, CYP4F8, CYP4X1, CYP4Z1, CYP51A1, CYP7A1, CYP7B1, CYP8B1, DCXR, DECR1, DECR2, DHCR24, DHCR7, DHDH, DHFR, DHFR2,
DHRS3, DHRS4, DHRS9, DPYD, FAR1, FAR2, FASN, FAXDC2, FDFT1, FDXR, FMO1, FMO2, FMO3, FMO4, FMO5, FMO6P, G6PD, GAPDH, GAPDHS, GFUS, GLUD1, GLUD2, GMDS, GMPR, GMPR2,
GRHPR, GSR, H6PD, HMGCR, HSD11B1, HSD11B2, HSD17B1, HSD17B12, HSD17B2, HSD17B3, HSD17B6, HSD17B7, HSD17B8, HSD3B2, IDH1, IDH2, IYD, KCNAB2, KDSR, KMO, ME1, ME2, ME3, MECR, MICAL1,
MICAL2, MICAL3, MSMO1, MTHFD1, MTHFD1L, MTHFD2, MTHFR, MTMR1, MTMR2, MTMR6, MTMR7, MTRR, NADK, NADK2, NDOR1, NNT, NOS1, NOS2, NOS3, NOX1, NQO1, NSDHL, NUDT7, PECR, PGD,
PHPT1, POR, PTGR1, PTGR2, PYCR1, PYCR2, PYCR3, QDPR, RDH10, RDH11, RDH5, RDH8, RETSAT, SC5D, SIRT6, SPR, SQLE, SRD5A1, SRD5A2, SRD5A3, TECR, TM7SF2, TXNDC2, TXNRD1, TXNRD2,
TXNRD3
